Organism: Xenopus laevis
Source: Alliance of Genome Resources disease annotations
Evidence codes: IEA electronic annotation

Associated genes (2):
- mypn.L (myopalladin L homeolog): implicated via orthology, IEA based on MYPN (Hsa)
- mypn.S (myopalladin S homeolog): implicated via orthology, IEA based on MYPN (Hsa)

Disease: nemaline myopathy 11
A nemaline myopathy characterized by onset of slowly progressive muscle weakness in the first decade of life that has material basis in homozygous or compound heterozygous mutation in the MYPN gene on chromosome 10q21.
Identifier: DOID:0110933
Synonyms: CMYO24; CMYP4; congenital myopathy 24; MYPN-related myopathy; NEM11; nemaline myopathy 11, autosomal recessive
Parent terms: is a autosomal recessive disease; is a nemaline myopathy
